epithelial to mesenchymal transition
Xenopus laevis, Gene Ontology annotations

A transition where an epithelial cell loses apical/basolateral polarity, severs intercellular adhesive junctions, degrades basement membrane components and becomes a migratory mesenchymal cell.

Identifier: GO:0001837
Synonyms: EMT; epithelial-mesenchymal transition; mesenchymal cell differentiation from epithelial cell
Parent terms: is a mesenchymal cell differentiation
Child terms with annotated genes: neural crest formation (41); cardiac epithelial to mesenchymal transition (2)
Aspect: biological process
Evidence codes: IMP mutant phenotype; ISS sequence or structural similarity

Genes annotated directly (2):
- loxl2.L (lysyl oxidase like 2 L homeolog): acts upstream of or within, ISS
- adam11.L (ADAM metallopeptidase domain 11 L homeolog): acts upstream of or within, IMP PMID:37766964

Further genes annotated to more specific terms (43):
- fgf8.L (fibroblast growth factor 8 L homeolog)
- foxd3.L (forkhead box D3 L homeolog)
- foxd3.S (forkhead box D3 S homeolog)
- fzd3.L (frizzled class receptor 3 L homeolog)
- grem1.L (gremlin 1, DAN family BMP antagonist L homeolog)
- has2.S (hyaluronan synthase 2 S homeolog)
- hes4.L (hes family bHLH transcription factor 4 L homeolog)
- hes4.S (hes family bHLH transcription factor 4 S homeolog)
- id3.L (inhibitor of DNA binding 3, HLH protein L homeolog)
- id3.S (inhibitor of DNA binding 3, HLH protein S homeolog)
- irx1.L (iroquois homeobox 1 L homeolog)
- irx1.S (iroquois homeobox 1 S homeolog)
- kbtbd8.S (kelch repeat and BTB (POZ) domain containing 8 S homeolog)
- klhl12.L (kelch like family member 12 L homeolog)
- meis1.S (Meis homeobox 1 S homeolog)
- olfm1.S (olfactomedin 1 S homeolog)
- pax3.L (paired box 3 L homeolog)
- pax3.S (paired box 3 S homeolog)
- pax7.L (paired box 7 L homeolog)
- pax7.S (paired box 7 S homeolog)
- pbx1.S (pre-B-cell leukemia homeobox 1 S homeolog)
- pef1.L (penta-EF-hand domain containing 1 L homeolog)
- snai1.S (snail family zinc finger 1 S homeolog)
- snai2.L (snail family transcriptional repressor 2 L homeolog)
- snai2.S (snail family transcriptional repressor 2 S homeolog)
- sox10.L (SRY-box 10 L homeolog)
- sox10.S (SRY-box 10 S homeolog)
- sox8.L (SRY-box 8 L homeolog)
- sox8.S (SRY-box 8 S homeolog)
- sox9.L (SRY-box 9 L homeolog)
- sox9.S (SRY-box 9 S homeolog)
- twist1.S (twist family bHLH transcription factor 1 S homeolog)
- wnt1.L (Wnt family member 1 L homeolog)
- wnt8a.L (Wnt family member 8A L homeolog)
- zic1.L (Zic family zinc finger 1 L homeolog)
- zic1.S (Zic family zinc finger 1 S homeolog)
- zic2.L (Zic family member 2 L homeolog)
- zic2.S (Zic family member 2 S homeolog)
- zic3.L (Zic family member 3 L homeolog)
- zic4.L (Zic family member 4 L homeolog)
- zic4.S (Zic family member 4 S homeolog)
- zic5.L (Zic family member 5 L homeolog)
- zic5.S (Zic family member 5 S homeolog)
